# locomotion reduced

Organism: Caenorhabditis elegans
Source: WormBase phenotype annotations
Further genes annotated only to more specific terms: 592

Animals exhibit a decrease in any parameter used to measure locomotion compared to control animals.

Genes whose perturbation gives this phenotype (85):
- 21ur-466 (ncRNA): (allele) WBPaper00039827
- paqr-2 (Adiponectin receptor protein): (allele) WBPaper00039827
- 21ur-8262 (ncRNA): (allele) WBPaper00039827
- fat-6 (Delta(9)-fatty-acid desaturase fat-6): (RNAi) WBPaper00027707
- lsm-1 (U6 snRNA-associated Sm-like protein LSm1): (allele) WBPaper00047010
- pat-3 (Integrin beta pat-3): (RNAi) WBPaper00040652
- unc-68 (Ryanodine receptor): (allele) WB:WBVar00143321
- sbp-1 (Processed sterol regulatory element binding protein sbp-1): (RNAi) WBPaper00027707
- cdc-42 (Cell division control protein 42 homolog): (RNAi) WBPaper00040652
- fbxl-1 (F-box/LRR-repeat protein fbxl-1): (allele) WBPaper00064447
- acs-20 (long-chain-fatty-acid--CoA ligase): (RNAi) WBPaper00038430
- mec-1 (BPTI/Kunitz inhibitor domain-containing protein;CRE-MEC-1 protein;Papilin): (allele) WBPaper00000214
- F32F2.4 (HutD family protein): (RNAi) WBPaper00040652
- unc-60 (Actin-depolymerizing factor 2): (allele) WBPaper00032057; (RNAi) WBPaper00038430
- act-1 (Actin-1): (allele) WBPaper00000741
- top-1 (DNA topoisomerase 1): (RNAi) WBPaper00038430
- cyk-1 (WAPL domain-containing protein): (allele) WBPaper00041258
- shc-1 (SHC-transforming protein homolog 1): (allele) WBPaper00032241
- atn-1 (Alpha-actinin, sarcomeric): (RNAi) WBPaper00040652
- lsm-3 (U6 snRNA-associated Sm-like protein LSm3): (allele) WBPaper00047010
- unc-89 (Muscle M-line assembly protein unc-89): (RNAi) WBPaper00040652
- unc-45 (UNC-45/Cro1/She4 central domain-containing protein): (allele) WBPaper00040187
- hsf-1 (Heat shock transcription factor hsf-1): (RNAi) WBPaper00035154
- daf-2 (Insulin-like receptor subunit beta;Protein kinase domain-containing protein;receptor protein-tyrosine kinase): (allele) WBPaper00046170
- cyp-13A4 (Putative cytochrome P450 CYP13A4): (RNAi) WBPaper00038430
- tlf-1 (TATA box-binding protein-like 1): (RNAi) WBPaper00038430
- vps-33.1 (Vacuolar protein sorting-associated protein 33A): (RNAi) WBPaper00038430
- unc-26 (Synaptojanin): (allele) WB:WBVar00143035
- azyx-1 (Alternative N-terminal open reading frame of ZYX-1): (RNAi) WBPaper00040652
- mdt-15 (Mediator of RNA polymerase II transcription subunit 15): (RNAi) WBPaper00027707
- act-3 (Actin-3): (allele) WB:WBVar00248704
- exc-14 (RING-type domain-containing protein): (RNAi) WBPaper00038430
- cox-5B (COX5B-domain-containing protein): (RNAi) WBPaper00037991; (RNAi) WBPaper00045732
- fat-7 (Delta(9)-fatty-acid desaturase fat-7): (RNAi) WBPaper00027707
- cua-1 (P-type Cu(+) transporter): (RNAi) WBPaper00038430
- ulp-4 (Ubiquitin-like protease 4): (allele) WBPaper00045692
- rab-5 (small monomeric GTPase): (allele) WBPaper00062455
- tln-1 (FERM domain-containing protein;I/LWEQ domain-containing protein;Talin central domain-containing protein): (RNAi) WBPaper00040652
- nfu-1 (NFU1 iron-sulfur cluster scaffold homolog, mitochondrial): (allele) WBPaper00064917
- unc-69 (Short coiled-coil protein;Short coiled-coil protein homolog): (allele) WB:WBVar00143321
- fahd-1 (Oxaloacetate tautomerase fahd-1, mitochondrial): (allele) WBPaper00048422
- sacm-1L (Phosphatidylinositol-3-phosphatase SAC1): (RNAi) WBPaper00038430
- snx-3 (Sorting nexin-3): (allele) WBPaper00053421
- hgap-2 (Ral GTPase-activating protein subunit alpha/beta N-terminal domain-containing protein;Rap-GAP domain-containing protein): (RNAi) WBPaper00038430
- unc-43 (Calcium/calmodulin-dependent protein kinase II association-domain domain-containing protein;Calcium/calmodulin-dependent protein kinase type II): (allele) WB:WBVar00089553; (allele) WB:WBVar00143187
- nep-1 (Neprilysin-1): (allele) WBPaper00026731
- pat-4 (Integrin-linked protein kinase homolog pat-4): (RNAi) WBPaper00040652
- unc-120 (Serum response factor homolog): (RNAi) WBPaper00004244
- unc-119 (Protein unc-119): (allele) WBPaper00002306
- mag-1 (Protein mago nashi homolog): (RNAi) WBPaper00038430
- spg-7 (AFG3-like protein spg-7): (RNAi) WBPaper00045732
- ptr-23 (SSD domain-containing protein): (RNAi) WBPaper00038430
- deb-1 (Vinculin): (RNAi) WBPaper00040652
- unc-112 (Protein unc-112): (RNAi) WBPaper00040652
- cst-1 (Serine/threonine-protein kinase cst-1 37kDa subunit): (RNAi) WBPaper00027662
- uig-1 (PH domain-containing protein;Protein vav): (RNAi) WBPaper00040652
- unc-70 (Spectrin beta chain): (allele) WBPaper00000914
- pat-6 (Paralyzed arrest at two-fold protein 6): (RNAi) WBPaper00040652
- wip-1 (WH2 domain-containing protein): (RNAi) WBPaper00038430
- pat-2 (Integrin alpha pat-2): (RNAi) WBPaper00040652
- unc-97 (LIM domain-containing protein unc-97): (RNAi) WBPaper00040652
- 21ur-8062 (ncRNA): (allele) WBPaper00039827
- egl-4 (cGMP-dependent protein kinase;cGMP-dependent protein kinase egl-4): (allele) WBPaper00027171
- 21ur-7395 (ncRNA): (allele) WBPaper00039827
- unc-95 (LIM domain-containing protein unc-95): (RNAi) WBPaper00024208
- zyx-1 (Zyxin): (RNAi) WBPaper00040652
- unc-103 (Cyclic nucleotide-binding domain-containing protein;Potassium voltage-gated channel unc-103): (allele) WB:WBVar00144136
- 21ur-491 (ncRNA): (allele) WBPaper00039827
- wdr-23 (DDB1- and CUL4-associated factor 11 homolog): (allele) WBPaper00042215
- fat-2 (Delta(12) fatty acid desaturase fat-2;Fatty acid desaturase): (RNAi) WBPaper00031804
- unc-51 (Serine/threonine-protein kinase unc-51): (allele) WBPaper00002050
- npr-2 (G-protein coupled receptors family 1 profile domain-containing protein): (RNAi) WBPaper00006132
- daf-16 (Forkhead box protein O): (RNAi) WBPaper00038430; (RNAi) WBPaper00035154
- F26E4.14 (ncRNA): (RNAi) WBPaper00045732
- bar-1 (Beta-catenin/armadillo-related protein 1): (RNAi) WBPaper00038430
- paqr-3 (Progestin and AdipoQ Receptor family): (allele) WBPaper00039827
- unc-82 (Protein kinase domain-containing protein): (RNAi) WBPaper00040652
- unc-52 (Basement membrane proteoglycan;Basement membrane-specific heparan sulfate proteoglycan core protein;Ig-like domain-containing protein): (RNAi) WBPaper00040652
- unc-96 (CRE-UNC-96 protein): (allele) WB:WBVar00248853
- tbc-7 (Rab-GAP TBC domain-containing protein;TLDc domain-containing protein): (RNAi) WBPaper00038430
- mec-2 (Band 7 domain-containing protein;Mechanosensory protein 2): (allele) WBPaper00000214
- F53E2.2 (Actin-depolymerizing factor 1): (RNAi) WBPaper00038430
- pals-22 (Retrotrans_gag domain-containing protein): (RNAi) WBPaper00038430
- sec-10 (Exocyst complex component 5): (allele) WBPaper00045906
- cst-2 (Serine/threonine-protein kinase cst-1): (RNAi) WBPaper00027662

Identifier: WBPhenotype:0001213
Synonyms: movement reduced
Parent terms: is a activity level variant
Child terms with annotated genes: paralyzed (184); sluggish (234); frequency body bend reduced (52); roaming reduced (81); pausing variant (243); dwelling increased (4)
